Organism: Arabidopsis thaliana
Source: Gene Ontology annotations
Aspect: cellular component
Evidence codes: IBA biological aspect of ancestor; IEA electronic annotation; ISS sequence or structural similarity

Genes annotated directly (2):
- AT4G02030 (Vps51/Vps67 family (components of vesicular transport) protein): part of, ISS; IBA
- AT2G27900 (coiled-coil protein): part of, IEA

GO term: EARP complex
A quatrefoil tethering complex required for endocytic recycling.
Identifier: GO:1990745
Parent terms: is a protein-containing complex; part of recycling endosome
